Organism: Rattus norvegicus
Source: Alliance of Genome Resources disease annotations
Evidence codes: IEA electronic annotation

Associated genes (1):
- Slc39a8 (solute carrier family 39 member 8): implicated via orthology, IEA based on SLC39A8 (Hsa)

Disease: congenital disorder of glycosylation type IIn
A congenital disorder of glycosylation type II that has material basis in an autosomal recessive mutation of the SLC39A8 gene on chromosome 4q24.
Identifier: DOID:0070266
Synonyms: carbohydrate deficient glycoprotein syndrome type IIn; CDG2N; CDG IIn; CDGIIn; CDG syndrome type IIn; congenital disorder of glycosylation type 2N
Parent terms: is a congenital disorder of glycosylation type II; is a autosomal recessive disease
